microRNA set: RGPD2
Species: Homo sapiens
Database: miEAA, miRTarBase mature

microRNAs (2):
hsa-miR-335-5p, hsa-miR-423-5p
